Sympathetic Neuron, lymph node
Homo sapiens, Human Reference Atlas ASCT+B tables

Located in: Sympathetic nerve
Organ: lymph node
References: Panuncio AL, De La Pe√±a S, Gualco G, Reissenweber N. Adrenergic innervation in reactive human lymph nodes. J Anat. 1999 Jan;194  Pt 1Pt 1:143-6. https://doi.org/10.1046/j.1469-7580.1999.19410143.x. PMID: 10227676; PMCID: PMC1467902; https://doi.org/10.1046/j.1469-7580.1999.19410143.x

Gene markers (2):
- UCHL1 (ubiquitin C-terminal hydrolase L1)
- NCAM1 (neural cell adhesion molecule 1)

Protein markers (2):
- CD56+
- UCHL1+
